# intramembranous ossification

Organism: Homo sapiens
Source: miEAA, miRPathDB GO Biological process mature

microRNAs (5):
hsa-miR-29c-3p hsa-miR-29b-3p hsa-miR-143-3p hsa-miR-9-5p hsa-miR-2278
